Organism: Mus musculus
Source: Mouse Genome Informatics, Mammalian Phenotype annotations of single-gene genotypes

Genes whose perturbation gives this phenotype (1):
- Fdxr (ferredoxin reductase): Fdxr<tm1Xch>/Fdxr<tm1Xch> PMID:28747430

Further genes annotated to more specific terms (125):
38dlp, Acvr1, Acvr1b, Adam10, Adamts9, am, Amn, Arc, Arid1a, Armc5, Axin1, Bmp4, Bmp5, Bmpr1a, Bmpr2, Bptf, Brca1, Chd8, Chrd, Cops3, Cripto, Ctnnb1, Dact1, Ddx11, Dh,
Dhx9, Dll1, Dll3, Drap1, Dync2li1, Ecsit, Eif4g2, Elf5, Eomes, Epb41l5, Epha2, Exoc4, Exosc1, Ext1, Ext2, Fgf8, Fgfr1, Fn1, Foxa2, Foxd3, Foxf1, Foxh1, G6pdx, Gclc, Gdf3,
Gng5, Gnpnat1, Gt(ROSA)26Sor, Hira, Hnf4a, Ift38, Isl1, Itga5, Kat2a, Kmt2a, Knk, l11Jus38, l4Jus11, Lhx1, Lrp6, Macf1, Mecom, Mesd, Mesp1, Mesp2, Metap2, Mib1, Mixl1, Msgn1, Mtch2,
Myl1, Nckap1, Nf2, Nfe2l1, Nodal, Nsd1, Nup133, Otx2, Pax2, Pdpk1, Pierce1, Pik3c3, Pitx2, Pknox1, Plpp3, Pofut2, Poglut1, Ppp1r35, Ppp1r8, Ppp2ca, Prickle1, Prkar1a, Ptpn11, Rac1, Rad51,
Rtel1, Ski, Slc31a1, Smad2, Smad4, Srf, Stat3, Supt20, T, Tbx6, Tcf15, Tcf7l1, Tenm4, Tfap2c, Tjp2, Trim28, Trim59, Tsg101, Ubiad1, Vps41, Wls, Wnt3, Wnt5a, Xrcc1, Zfp568

Phenotype: abnormal mesoderm morphology
any structural anomaly of the middle germ layer of the embryo, between the endoderm and ectoderm
Identifier: MP:0014141
Parent terms: is a abnormal germ layer morphology
Child terms with annotated genes: absent mesoderm (68); abnormal axial mesoderm morphology (21); abnormal paraxial mesoderm morphology (36); abnormal lateral plate mesoderm morphology (13); abnormal intermediate mesoderm morphology (1); abnormal cardiogenic mesoderm morphology (3)
